Organism: Mus musculus
Source: MSigDB 2026.2.Mm, Mammalian Phenotype Ontology

Members (10):
Cdon Dlx2 Gli2 Jag2 Kcnj13 Memo1 Msx1 Pax9 Prrx1 Tgfb2

Gene set: MP_ABSENT_MAXILLARY_SHELF
missing bony projection of the maxilla that normally fuses with palatine shelf to form secondary (hard) palate
Exact source: MP:0000430
